Disease: primary ciliary dyskinesia 48
Species: Homo sapiens
Database: Rat Genome Database disease ontology annotations
Description: A primary ciliary dyskinesia characterized by recurrent upper and lower respiratory infections due to impaired ciliary movement and clearance, resulting from defects in the radial spokes and central pairs of microtubules in motile cilia that has material basis in homozygous mutation in the NME5 gene on chromosome 5q31. Situs abnormalities have not been reported.
Identifier: DOID:0070761
Synonyms: CILD48; primary ciliary dyskinesia-48 without situs inversus
Parent terms: is a autosomal recessive disease; is a primary ciliary dyskinesia
Evidence codes: IAGP association of genotype and phenotype

Genes annotated directly (1):
- NME5 (NME/NM23 family member 5): IAGP from ClinVar; IAGP from OMIM; IAGP from ClinVar PMID:25741868
